Organism: Candida albicans SC5314
Source: Gene Ontology annotations
Aspect: biological process
Evidence codes: IBA biological aspect of ancestor; IEA electronic annotation

Genes annotated directly (2):
- CAALFM_C101470WA (mRNA-binding protein): involved in, IBA
- CAALFM_C102850WA (uncharacterized protein): acts upstream of or within, IEA

Further genes annotated to more specific terms (22):
CAALFM_C100330CA CAALFM_C103370WA CAALFM_C105420WA CAALFM_C109070WA CAALFM_C404870CA CAALFM_C501300CA CAALFM_C603380WA CAALFM_C701190WA CAALFM_C703840WA CAALFM_CR03350CA CAALFM_CR08930CA CCR4 CDC39 DCP2 DHH1 NAM7 NOT3 NOT5 PAN3 POP2 PSP2 PUF3

GO term: regulation of mRNA stability
Any process that modulates the propensity of mRNA molecules to degradation. Includes processes that both stabilize and destabilize mRNAs.
Identifier: GO:0043488
Parent terms: is a regulation of RNA stability; is a regulation of mRNA catabolic process
Child terms with annotated genes: regulation of mRNA stability involved in response to stress (4); regulation of mitochondrial mRNA stability (1); mRNA stabilization (2); mRNA destabilization (18)
